Organism: Mus musculus
Source: miEAA, GO Annotations indirect mature

microRNAs (2):
mmu-miR-340-5p mmu-miR-9-5p

microRNA set: 1-phosphatidylinositol-5-kinase activity (GO:0052810)
